Organism: Xenopus laevis
Source: Alliance of Genome Resources disease annotations
Evidence codes: IEA electronic annotation

Associated genes (3):
- calr.L (calreticulin homeolog L): implicated via orthology, IEA based on CALR (Hsa)
- daxx.L (death-associated protein 6 L homeolog): marker via orthology, IEA based on DAXX (Hsa)
- calr.S (calreticulin homeolog S): implicated via orthology, IEA based on CALR (Hsa)

Further genes annotated to more specific terms (83):
eef2.2.S, ptk2.S, tp73.L, eef2.L, lama3.L, fgfr3.L, xpo5.S, mthfr.S, rarb.L, apoa1.S, pbrm1.L, cdk6.S, foxa1.L, trpa1.S, acvr1b.S, grp.S, kdm6a.L, rictor.S, spa17.L, atrx.L, kmt2d.S, skp2.L, lamb3.S, men1.L, rarb.S,
chrna5.L, btc.S, mgmt.L, grp.L, cdk6.L, igf1r.S, igf1r.L, ptk2.L, axin2l.S, axin2l.L, apoa1.L, sstr4.S, btc.L, cyp24a1.L, cyp24a1.S, kmt2d.L, met.S, eef2.S, itgb1.S, rad52.S, tp73.S, mgmt.S, pik3r1.S, lamc2.L, rictor.L,
kdm6a.S, pik3r1.L, atrx.S, bcl2.L, foxa1.S, ret.L, itgb1.L, e2f1.S, fat1.L, mthfr.L, fgfr3.S, bcl2.S, max.S, chrna9.L, spa17.S, chrnb4.L, fat1.S, chrna5.S, atm.L, slc2a2.L, chrnb4.S, max.L, sstr4.L, ret.S, trpa1.L,
ccnd1.L, ccnd1.S, acvr1b.L, mtor.L, slc2a2.S, met.L, cdk4.S, e2f1.L

Disease: neuroendocrine tumor
An endocrine gland cancer that has material basis in neuroendocrine cells.
Identifier: DOID:169
Synonyms: neuroendocrine neoplasm; neuroendocrine tumors
Parent terms: is a endocrine gland cancer; is a neuroectodermal tumor
Child terms with annotated genes: islet cell tumor (19); neuroendocrine carcinoma (67); intestinal neuroendocrine benign tumor (1); gastrinoma (9)
